# cytosolic large ribosomal subunit (GO:0022625)

Organism: Homo sapiens
Source: miEAA, GO Annotations indirect mature

microRNAs (904):
hsa-let-7a-5p, hsa-let-7b-5p, hsa-let-7c-5p, hsa-let-7d-5p, hsa-let-7e-5p, hsa-let-7g-5p, hsa-miR-100-5p, hsa-miR-101-3p, hsa-miR-103a-2-5p, hsa-miR-103b, hsa-miR-106a-5p, hsa-miR-106b-3p, hsa-miR-106b-5p, hsa-miR-107, hsa-miR-10a-5p, hsa-miR-10b-3p, hsa-miR-1178-3p, hsa-miR-1180-3p, hsa-miR-1200, hsa-miR-1206, hsa-miR-1207-5p, hsa-miR-122-3p, hsa-miR-1224-3p, hsa-miR-1224-5p, hsa-miR-1225-3p,
hsa-miR-1226-3p, hsa-miR-1227-3p, hsa-miR-1227-5p, hsa-miR-1228-3p, hsa-miR-1229-3p, hsa-miR-1233-3p, hsa-miR-1233-5p, hsa-miR-1234-3p, hsa-miR-1237-3p, hsa-miR-1237-5p, hsa-miR-124-3p, hsa-miR-1245b-3p, hsa-miR-1245b-5p, hsa-miR-1247-5p, hsa-miR-1256, hsa-miR-125a-3p, hsa-miR-125a-5p, hsa-miR-125b-2-3p, hsa-miR-125b-5p, hsa-miR-1260b, hsa-miR-1262, hsa-miR-1268a, hsa-miR-1268b, hsa-miR-127-5p, hsa-miR-1271-5p,
hsa-miR-1273h-5p, hsa-miR-1277-5p, hsa-miR-128-3p, hsa-miR-1283, hsa-miR-1285-3p, hsa-miR-1285-5p, hsa-miR-1295b-3p, hsa-miR-1296-5p, hsa-miR-1297, hsa-miR-1301-3p, hsa-miR-1301-5p, hsa-miR-1303, hsa-miR-1304-3p, hsa-miR-1306-5p, hsa-miR-1307-3p, hsa-miR-130a-5p, hsa-miR-130b-5p, hsa-miR-132-3p, hsa-miR-134-3p, hsa-miR-136-5p, hsa-miR-137-3p, hsa-miR-138-2-3p, hsa-miR-140-3p, hsa-miR-141-3p, hsa-miR-141-5p,
hsa-miR-143-5p, hsa-miR-144-3p, hsa-miR-1468-3p, hsa-miR-1468-5p, hsa-miR-148a-5p, hsa-miR-149-3p, hsa-miR-149-5p, hsa-miR-150-3p, hsa-miR-150-5p, hsa-miR-153-3p, hsa-miR-155-5p, hsa-miR-15a-3p, hsa-miR-15a-5p, hsa-miR-15b-5p, hsa-miR-16-5p, hsa-miR-17-3p, hsa-miR-17-5p, hsa-miR-181a-5p, hsa-miR-181b-2-3p, hsa-miR-181b-3p, hsa-miR-181b-5p, hsa-miR-181c-5p, hsa-miR-181d-5p, hsa-miR-182-5p, hsa-miR-1827,
hsa-miR-183-5p, hsa-miR-185-5p, hsa-miR-186-3p, hsa-miR-186-5p, hsa-miR-188-3p, hsa-miR-18a-3p, hsa-miR-18a-5p, hsa-miR-1908-3p, hsa-miR-1908-5p, hsa-miR-190a-3p, hsa-miR-191-3p, hsa-miR-191-5p, hsa-miR-1910-3p, hsa-miR-1914-3p, hsa-miR-1914-5p, hsa-miR-1915-3p, hsa-miR-193a-5p, hsa-miR-193b-3p, hsa-miR-193b-5p, hsa-miR-195-5p, hsa-miR-196a-3p, hsa-miR-197-3p, hsa-miR-1972, hsa-miR-1976, hsa-miR-198,
hsa-miR-19a-5p, hsa-miR-19b-1-5p, hsa-miR-19b-2-5p, hsa-miR-200a-3p, hsa-miR-204-5p, hsa-miR-205-3p, hsa-miR-2052, hsa-miR-208a-5p, hsa-miR-208b-5p, hsa-miR-20a-3p, hsa-miR-20a-5p, hsa-miR-20b-3p, hsa-miR-20b-5p, hsa-miR-210-3p, hsa-miR-210-5p, hsa-miR-211-3p, hsa-miR-2114-3p, hsa-miR-2114-5p, hsa-miR-2116-3p, hsa-miR-214-3p, hsa-miR-214-5p, hsa-miR-216b-3p, hsa-miR-218-1-3p, hsa-miR-218-2-3p, hsa-miR-218-5p,
hsa-miR-219b-5p, hsa-miR-22-3p, hsa-miR-22-5p, hsa-miR-221-3p, hsa-miR-221-5p, hsa-miR-222-3p, hsa-miR-224-5p, hsa-miR-2276-3p, hsa-miR-2278, hsa-miR-2355-5p, hsa-miR-23a-3p, hsa-miR-23b-3p, hsa-miR-23c, hsa-miR-24-3p, hsa-miR-2467-3p, hsa-miR-25-3p, hsa-miR-2681-3p, hsa-miR-26a-5p, hsa-miR-26b-5p, hsa-miR-27a-3p, hsa-miR-27b-3p, hsa-miR-296-3p, hsa-miR-297, hsa-miR-29a-3p, hsa-miR-29b-3p,
hsa-miR-29c-3p, hsa-miR-301a-3p, hsa-miR-302a-3p, hsa-miR-302a-5p, hsa-miR-302b-3p, hsa-miR-302c-3p, hsa-miR-302d-3p, hsa-miR-302e, hsa-miR-3065-5p, hsa-miR-3074-3p, hsa-miR-30a-3p, hsa-miR-30b-3p, hsa-miR-30c-1-3p, hsa-miR-30c-2-3p, hsa-miR-30c-5p, hsa-miR-30d-5p, hsa-miR-30e-5p, hsa-miR-31-3p, hsa-miR-31-5p, hsa-miR-3116, hsa-miR-3117-3p, hsa-miR-3120-3p, hsa-miR-3121-3p, hsa-miR-3122, hsa-miR-3126-5p,
hsa-miR-3127-5p, hsa-miR-3128, hsa-miR-3138, hsa-miR-3142, hsa-miR-3150b-3p, hsa-miR-3151-3p, hsa-miR-3157-5p, hsa-miR-3160-3p, hsa-miR-3163, hsa-miR-3166, hsa-miR-3168, hsa-miR-3169, hsa-miR-3170, hsa-miR-3173-3p, hsa-miR-3178, hsa-miR-3180, hsa-miR-3180-3p, hsa-miR-3180-5p, hsa-miR-3182, hsa-miR-3184-5p, hsa-miR-3187-3p, hsa-miR-3187-5p, hsa-miR-3188, hsa-miR-3189-5p, hsa-miR-3192-5p,
hsa-miR-3196, hsa-miR-32-5p, hsa-miR-3200-3p, hsa-miR-3200-5p, hsa-miR-3202, hsa-miR-320a-3p, hsa-miR-320b, hsa-miR-323a-5p, hsa-miR-323b-5p, hsa-miR-324-3p, hsa-miR-324-5p, hsa-miR-325, hsa-miR-328-3p, hsa-miR-328-5p, hsa-miR-330-5p, hsa-miR-331-3p, hsa-miR-335-5p, hsa-miR-338-3p, hsa-miR-338-5p, hsa-miR-339-3p, hsa-miR-33a-3p, hsa-miR-340-3p, hsa-miR-340-5p, hsa-miR-342-3p, hsa-miR-346,
hsa-miR-34a-3p, hsa-miR-34a-5p, hsa-miR-34b-3p, hsa-miR-3529-5p, hsa-miR-3605-3p, hsa-miR-361-5p, hsa-miR-3612, hsa-miR-3613-3p, hsa-miR-3614-5p, hsa-miR-3618, hsa-miR-3619-5p, hsa-miR-3622a-3p, hsa-miR-3622a-5p, hsa-miR-3622b-3p, hsa-miR-3622b-5p, hsa-miR-363-3p, hsa-miR-3649, hsa-miR-3650, hsa-miR-3651, hsa-miR-3660, hsa-miR-3663-3p, hsa-miR-3663-5p, hsa-miR-3665, hsa-miR-3667-5p, hsa-miR-367-3p,
hsa-miR-367-5p, hsa-miR-3672, hsa-miR-3674, hsa-miR-3675-3p, hsa-miR-3678-5p, hsa-miR-3680-3p, hsa-miR-3686, hsa-miR-3689a-3p, hsa-miR-3689b-3p, hsa-miR-3689c, hsa-miR-3689d, hsa-miR-3691-3p, hsa-miR-3692-3p, hsa-miR-371a-5p, hsa-miR-371b-5p, hsa-miR-372-3p, hsa-miR-372-5p, hsa-miR-373-3p, hsa-miR-373-5p, hsa-miR-374a-3p, hsa-miR-374a-5p, hsa-miR-374b-5p, hsa-miR-377-5p, hsa-miR-378a-3p, hsa-miR-378a-5p,
hsa-miR-379-5p, hsa-miR-382-5p, hsa-miR-383-3p, hsa-miR-383-5p, hsa-miR-3910, hsa-miR-3912-3p, hsa-miR-3913-5p, hsa-miR-3915, hsa-miR-3928-3p, hsa-miR-3934-3p, hsa-miR-3934-5p, hsa-miR-3936, hsa-miR-3940-3p, hsa-miR-3942-5p, hsa-miR-3943, hsa-miR-3945, hsa-miR-3960, hsa-miR-3973, hsa-miR-410-5p, hsa-miR-411-5p, hsa-miR-421, hsa-miR-423-3p, hsa-miR-423-5p, hsa-miR-424-5p, hsa-miR-425-5p,
hsa-miR-4252, hsa-miR-4253, hsa-miR-4257, hsa-miR-4260, hsa-miR-4262, hsa-miR-4268, hsa-miR-4269, hsa-miR-4270, hsa-miR-4272, hsa-miR-4274, hsa-miR-4279, hsa-miR-4284, hsa-miR-4285, hsa-miR-4290, hsa-miR-4291, hsa-miR-4293, hsa-miR-4300, hsa-miR-4305, hsa-miR-4307, hsa-miR-4316, hsa-miR-4317, hsa-miR-4323, hsa-miR-4324, hsa-miR-4325, hsa-miR-4329,
hsa-miR-433-3p, hsa-miR-4330, hsa-miR-4420, hsa-miR-4423-5p, hsa-miR-4424, hsa-miR-4433a-3p, hsa-miR-4433a-5p, hsa-miR-4433b-3p, hsa-miR-4435, hsa-miR-4436b-3p, hsa-miR-4436b-5p, hsa-miR-4438, hsa-miR-4441, hsa-miR-4443, hsa-miR-4444, hsa-miR-4448, hsa-miR-4451, hsa-miR-4454, hsa-miR-4455, hsa-miR-4457, hsa-miR-4464, hsa-miR-4465, hsa-miR-4466, hsa-miR-4468, hsa-miR-4473,
hsa-miR-4474-5p, hsa-miR-4476, hsa-miR-4477a, hsa-miR-4477b, hsa-miR-4479, hsa-miR-4482-3p, hsa-miR-4484, hsa-miR-4485-5p, hsa-miR-4486, hsa-miR-4487, hsa-miR-4488, hsa-miR-4490, hsa-miR-4501, hsa-miR-4504, hsa-miR-4505, hsa-miR-4506, hsa-miR-450a-1-3p, hsa-miR-450a-2-3p, hsa-miR-450b-5p, hsa-miR-4510, hsa-miR-4514, hsa-miR-451b, hsa-miR-452-5p, hsa-miR-4520-2-3p, hsa-miR-4520-3p,
hsa-miR-4524a-3p, hsa-miR-4524b-3p, hsa-miR-4526, hsa-miR-4530, hsa-miR-4533, hsa-miR-4534, hsa-miR-4537, hsa-miR-454-3p, hsa-miR-455-3p, hsa-miR-4632-5p, hsa-miR-4635, hsa-miR-4638-5p, hsa-miR-4645-3p, hsa-miR-4648, hsa-miR-4649-5p, hsa-miR-4650-3p, hsa-miR-4650-5p, hsa-miR-4654, hsa-miR-4659a-3p, hsa-miR-4659b-3p, hsa-miR-4661-3p, hsa-miR-4668-5p, hsa-miR-4670-3p, hsa-miR-4676-3p, hsa-miR-4679,
hsa-miR-4682, hsa-miR-4684-5p, hsa-miR-4685-5p, hsa-miR-4688, hsa-miR-4689, hsa-miR-4691-3p, hsa-miR-4692, hsa-miR-4695-3p, hsa-miR-4695-5p, hsa-miR-4696, hsa-miR-4697-5p, hsa-miR-4698, hsa-miR-4701-3p, hsa-miR-4701-5p, hsa-miR-4703-5p, hsa-miR-4704-3p, hsa-miR-4705, hsa-miR-4708-3p, hsa-miR-4710, hsa-miR-4711-5p, hsa-miR-4712-3p, hsa-miR-4714-3p, hsa-miR-4715-3p, hsa-miR-4716-5p, hsa-miR-4717-5p,
hsa-miR-4719, hsa-miR-4720-5p, hsa-miR-4722-3p, hsa-miR-4722-5p, hsa-miR-4726-3p, hsa-miR-4727-5p, hsa-miR-4728-5p, hsa-miR-4729, hsa-miR-4731-5p, hsa-miR-4736, hsa-miR-4740-5p, hsa-miR-4742-3p, hsa-miR-4742-5p, hsa-miR-4743-5p, hsa-miR-4746-3p, hsa-miR-4747-5p, hsa-miR-4748, hsa-miR-4749-3p, hsa-miR-4751, hsa-miR-4755-3p, hsa-miR-4756-3p, hsa-miR-4757-5p, hsa-miR-4759, hsa-miR-4761-5p, hsa-miR-4763-3p,
hsa-miR-4763-5p, hsa-miR-4766-5p, hsa-miR-4768-3p, hsa-miR-4769-3p, hsa-miR-4769-5p, hsa-miR-4771, hsa-miR-4774-5p, hsa-miR-4777-5p, hsa-miR-4782-3p, hsa-miR-4784, hsa-miR-4786-3p, hsa-miR-4786-5p, hsa-miR-4787-3p, hsa-miR-4793-3p, hsa-miR-4794, hsa-miR-4795-3p, hsa-miR-4798-3p, hsa-miR-4799-3p, hsa-miR-4802-5p, hsa-miR-484, hsa-miR-485-5p, hsa-miR-486-3p, hsa-miR-489-3p, hsa-miR-490-3p, hsa-miR-493-3p,
hsa-miR-494-5p, hsa-miR-495-5p, hsa-miR-496, hsa-miR-497-3p, hsa-miR-497-5p, hsa-miR-498-5p, hsa-miR-499b-5p, hsa-miR-5002-5p, hsa-miR-5004-5p, hsa-miR-5008-3p, hsa-miR-5008-5p, hsa-miR-5009-3p, hsa-miR-501-3p, hsa-miR-5010-3p, hsa-miR-5011-5p, hsa-miR-502-3p, hsa-miR-502-5p, hsa-miR-503-5p, hsa-miR-504-5p, hsa-miR-505-3p, hsa-miR-505-5p, hsa-miR-506-3p, hsa-miR-506-5p, hsa-miR-507, hsa-miR-508-5p,
hsa-miR-5089-5p, hsa-miR-512-3p, hsa-miR-513a-5p, hsa-miR-513b-3p, hsa-miR-513b-5p, hsa-miR-513c-5p, hsa-miR-514b-5p, hsa-miR-515-5p, hsa-miR-517-5p, hsa-miR-5189-5p, hsa-miR-518a-5p, hsa-miR-518d-5p, hsa-miR-518e-5p, hsa-miR-518f-5p, hsa-miR-5194, hsa-miR-5196-5p, hsa-miR-5197-5p, hsa-miR-519a-5p, hsa-miR-519b-5p, hsa-miR-519c-5p, hsa-miR-519d-3p, hsa-miR-519d-5p, hsa-miR-519e-5p, hsa-miR-520a-3p, hsa-miR-520a-5p,
hsa-miR-520b-3p, hsa-miR-520c-3p, hsa-miR-520c-5p, hsa-miR-520d-3p, hsa-miR-520e-3p, hsa-miR-520f-3p, hsa-miR-520g-3p, hsa-miR-520h, hsa-miR-522-5p, hsa-miR-523-5p, hsa-miR-525-5p, hsa-miR-526a-5p, hsa-miR-526b-3p, hsa-miR-526b-5p, hsa-miR-527, hsa-miR-539-5p, hsa-miR-541-3p, hsa-miR-542-3p, hsa-miR-544a, hsa-miR-544b, hsa-miR-545-3p, hsa-miR-548a-3p, hsa-miR-548a-5p, hsa-miR-548ab, hsa-miR-548ac,
hsa-miR-548ad-5p, hsa-miR-548ae-3p, hsa-miR-548ae-5p, hsa-miR-548ah-3p, hsa-miR-548aj-3p, hsa-miR-548ak, hsa-miR-548am-3p, hsa-miR-548am-5p, hsa-miR-548an, hsa-miR-548ap-5p, hsa-miR-548aq-3p, hsa-miR-548aq-5p, hsa-miR-548ar-3p, hsa-miR-548ar-5p, hsa-miR-548as-5p, hsa-miR-548au-5p, hsa-miR-548aw, hsa-miR-548ay-5p, hsa-miR-548az-3p, hsa-miR-548b-5p, hsa-miR-548bb-3p, hsa-miR-548bb-5p, hsa-miR-548c-3p, hsa-miR-548c-5p, hsa-miR-548d-3p,
hsa-miR-548d-5p, hsa-miR-548e-3p, hsa-miR-548f-3p, hsa-miR-548h-3p, hsa-miR-548h-5p, hsa-miR-548i, hsa-miR-548j-3p, hsa-miR-548j-5p, hsa-miR-548n, hsa-miR-548o-5p, hsa-miR-548p, hsa-miR-548s, hsa-miR-548w, hsa-miR-548x-3p, hsa-miR-548y, hsa-miR-548z, hsa-miR-549a-3p, hsa-miR-552-3p, hsa-miR-556-5p, hsa-miR-557, hsa-miR-5571-5p, hsa-miR-5572, hsa-miR-558, hsa-miR-5581-3p, hsa-miR-5582-3p,
hsa-miR-5586-3p, hsa-miR-5588-3p, hsa-miR-5588-5p, hsa-miR-5589-5p, hsa-miR-559, hsa-miR-5591-5p, hsa-miR-562, hsa-miR-567, hsa-miR-5690, hsa-miR-5692a, hsa-miR-5694, hsa-miR-5695, hsa-miR-5696, hsa-miR-5697, hsa-miR-5704, hsa-miR-576-5p, hsa-miR-5787, hsa-miR-580-3p, hsa-miR-582-5p, hsa-miR-584-5p, hsa-miR-585-3p, hsa-miR-586, hsa-miR-588, hsa-miR-589-3p, hsa-miR-590-3p,
hsa-miR-593-5p, hsa-miR-607, hsa-miR-6071, hsa-miR-6074, hsa-miR-6077, hsa-miR-6081, hsa-miR-6086, hsa-miR-609, hsa-miR-6090, hsa-miR-612, hsa-miR-6127, hsa-miR-6129, hsa-miR-6130, hsa-miR-6131, hsa-miR-6133, hsa-miR-6134, hsa-miR-615-3p, hsa-miR-616-5p, hsa-miR-619-5p, hsa-miR-624-5p, hsa-miR-634, hsa-miR-636, hsa-miR-637, hsa-miR-642a-3p, hsa-miR-642b-3p,
hsa-miR-6499-3p, hsa-miR-6499-5p, hsa-miR-650, hsa-miR-6500-3p, hsa-miR-6501-3p, hsa-miR-6501-5p, hsa-miR-6502-5p, hsa-miR-6504-3p, hsa-miR-6506-5p, hsa-miR-6508-5p, hsa-miR-6509-3p, hsa-miR-6511a-5p, hsa-miR-6511b-5p, hsa-miR-6512-3p, hsa-miR-6513-5p, hsa-miR-6514-3p, hsa-miR-6516-5p, hsa-miR-652-3p, hsa-miR-653-3p, hsa-miR-654-5p, hsa-miR-657, hsa-miR-658, hsa-miR-659-3p, hsa-miR-659-5p, hsa-miR-660-3p,
hsa-miR-661, hsa-miR-663a, hsa-miR-663b, hsa-miR-664a-5p, hsa-miR-665, hsa-miR-671-5p, hsa-miR-6715a-3p, hsa-miR-6715b-5p, hsa-miR-6717-5p, hsa-miR-6720-3p, hsa-miR-6720-5p, hsa-miR-6721-5p, hsa-miR-6722-5p, hsa-miR-6726-5p, hsa-miR-6727-3p, hsa-miR-6728-3p, hsa-miR-6729-3p, hsa-miR-6729-5p, hsa-miR-6731-5p, hsa-miR-6734-5p, hsa-miR-6735-5p, hsa-miR-6736-3p, hsa-miR-6736-5p, hsa-miR-6737-3p, hsa-miR-6738-3p,
hsa-miR-6738-5p, hsa-miR-6740-3p, hsa-miR-6741-3p, hsa-miR-6743-3p, hsa-miR-6743-5p, hsa-miR-6744-3p, hsa-miR-6747-3p, hsa-miR-675-5p, hsa-miR-6752-3p, hsa-miR-6754-5p, hsa-miR-676-3p, hsa-miR-6760-3p, hsa-miR-6760-5p, hsa-miR-6764-5p, hsa-miR-6767-3p, hsa-miR-6768-3p, hsa-miR-6769a-3p, hsa-miR-6769a-5p, hsa-miR-6769b-5p, hsa-miR-6771-3p, hsa-miR-6772-3p, hsa-miR-6772-5p, hsa-miR-6776-3p, hsa-miR-6776-5p, hsa-miR-6778-3p,
hsa-miR-6778-5p, hsa-miR-6779-5p, hsa-miR-6780a-5p, hsa-miR-6782-5p, hsa-miR-6784-5p, hsa-miR-6785-5p, hsa-miR-6787-3p, hsa-miR-6787-5p, hsa-miR-6788-5p, hsa-miR-6790-3p, hsa-miR-6791-3p, hsa-miR-6796-3p, hsa-miR-6799-5p, hsa-miR-6801-3p, hsa-miR-6807-5p, hsa-miR-6808-5p, hsa-miR-6809-5p, hsa-miR-6810-3p, hsa-miR-6811-3p, hsa-miR-6811-5p, hsa-miR-6813-3p, hsa-miR-6816-5p, hsa-miR-6817-5p, hsa-miR-6818-5p, hsa-miR-6819-3p,
hsa-miR-6821-3p, hsa-miR-6821-5p, hsa-miR-6822-3p, hsa-miR-6823-3p, hsa-miR-6823-5p, hsa-miR-6827-3p, hsa-miR-6827-5p, hsa-miR-6828-3p, hsa-miR-6828-5p, hsa-miR-6829-3p, hsa-miR-6830-5p, hsa-miR-6834-5p, hsa-miR-6836-3p, hsa-miR-6837-5p, hsa-miR-6838-5p, hsa-miR-6840-3p, hsa-miR-6846-5p, hsa-miR-6847-3p, hsa-miR-6847-5p, hsa-miR-6848-5p, hsa-miR-6849-3p, hsa-miR-6851-5p, hsa-miR-6852-5p, hsa-miR-6853-3p, hsa-miR-6855-5p,
hsa-miR-6856-3p, hsa-miR-6857-3p, hsa-miR-6858-3p, hsa-miR-6858-5p, hsa-miR-6860, hsa-miR-6862-5p, hsa-miR-6864-3p, hsa-miR-6865-3p, hsa-miR-6868-5p, hsa-miR-6869-5p, hsa-miR-6871-5p, hsa-miR-6872-3p, hsa-miR-6875-3p, hsa-miR-6875-5p, hsa-miR-6876-5p, hsa-miR-6877-3p, hsa-miR-6878-3p, hsa-miR-6879-5p, hsa-miR-6880-5p, hsa-miR-6882-3p, hsa-miR-6883-5p, hsa-miR-6884-5p, hsa-miR-6885-5p, hsa-miR-6889-3p, hsa-miR-6890-3p,
hsa-miR-6891-5p, hsa-miR-6892-3p, hsa-miR-6893-5p, hsa-miR-6894-3p, hsa-miR-6894-5p, hsa-miR-7-5p, hsa-miR-7106-5p, hsa-miR-7107-5p, hsa-miR-7108-5p, hsa-miR-7110-3p, hsa-miR-7112-3p, hsa-miR-7113-5p, hsa-miR-7150, hsa-miR-7151-3p, hsa-miR-7154-3p, hsa-miR-7155-5p, hsa-miR-7157-3p, hsa-miR-7159-3p, hsa-miR-7159-5p, hsa-miR-744-3p, hsa-miR-744-5p, hsa-miR-758-5p, hsa-miR-760, hsa-miR-761, hsa-miR-764,
hsa-miR-765, hsa-miR-766-3p, hsa-miR-766-5p, hsa-miR-767-3p, hsa-miR-767-5p, hsa-miR-769-3p, hsa-miR-769-5p, hsa-miR-7703, hsa-miR-7843-3p, hsa-miR-7843-5p, hsa-miR-7844-5p, hsa-miR-7847-3p, hsa-miR-7851-3p, hsa-miR-7854-3p, hsa-miR-7855-5p, hsa-miR-7856-5p, hsa-miR-7977, hsa-miR-802, hsa-miR-8057, hsa-miR-8064, hsa-miR-8067, hsa-miR-8071, hsa-miR-8072, hsa-miR-8073, hsa-miR-8076,
hsa-miR-8082, hsa-miR-8083, hsa-miR-8085, hsa-miR-8485, hsa-miR-873-3p, hsa-miR-876-3p, hsa-miR-877-3p, hsa-miR-877-5p, hsa-miR-887-5p, hsa-miR-888-3p, hsa-miR-889-5p, hsa-miR-892b, hsa-miR-892c-3p, hsa-miR-892c-5p, hsa-miR-920, hsa-miR-92a-1-5p, hsa-miR-92a-2-5p, hsa-miR-92a-3p, hsa-miR-92b-3p, hsa-miR-93-3p, hsa-miR-93-5p, hsa-miR-935, hsa-miR-939-3p, hsa-miR-940, hsa-miR-95-5p,
hsa-miR-9500, hsa-miR-96-5p, hsa-miR-99a-5p, hsa-miR-99b-3p
